Organism: Mus musculus
Source: miEAA, GO Annotations indirect mature

microRNAs (34):
- mmu-miR-30e-5p
- mmu-miR-294-3p
- mmu-miR-3110-5p
- mmu-miR-1896
- mmu-miR-30a-5p
- mmu-miR-30c-5p
- mmu-miR-150-5p
- mmu-miR-713
- mmu-miR-291a-5p
- mmu-miR-3087-3p
- mmu-miR-3471
- mmu-miR-291a-3p
- mmu-miR-129-1-3p
- mmu-miR-291b-5p
- mmu-miR-3064-5p
- mmu-miR-105
- mmu-miR-295-3p
- mmu-miR-3106-5p
- mmu-miR-302a-3p
- mmu-miR-5125
- mmu-miR-129-2-3p
- mmu-miR-3470b
- mmu-miR-653-5p
- mmu-miR-5101
- mmu-miR-302b-3p
- mmu-miR-384-5p
- mmu-miR-30d-5p
- mmu-miR-546
- mmu-miR-302d-3p
- mmu-miR-1194
- mmu-miR-3085-3p
- mmu-miR-24-3p
- mmu-miR-30b-5p
- mmu-miR-5127

microRNA set: negative regulation of eosinophil activation (GO:1902567)
